Organism: Homo sapiens
Source: Enrichr library GeDiPNet 2023
Set type: genes associated with a disease
Resource: http://gedipnet.bicnirrh.res.in/

Genes (15):
MPZ, LRSAM1, LITAF, DYNC1H1, NEFL, AMACR, PRX, RFC1, HOXD10, FIG4, TRPV4, EGR2, SLC25A46, PMP22, MORC2

Gene list: Hereditary Motor And Sensory Neuropathy
